# Human betaherpesvirus 6B putative virion protein (gene: U34)

Organism: Homo sapiens
Source: Enrichr library Virus-Host PPI P-HIPSTer 2020
Set type: human proteins that interact, or are predicted to interact, with a virus or viral protein
Resource: http://phipster.org/

Genes (17):
ATM B2M BRCA1 ESR1 GRB2 PCNA SFN SRC STAT1 STAT3 VCAM1 YWHAB YWHAE YWHAG YWHAH YWHAQ YWHAZ
